Organism: Homo sapiens
Source: Enrichr library Rummagene transcription factors
Set type: gene sets mined from supplementary tables of open-access papers
Resource: https://rummagene.com/

Genes (45):
ATXN3, BAP1, BRCC3, COPS5, CYLD, JOSD1, JOSD2, MINDY1, MINDY2, MINDY3, MINDY4, MINDY4B, MYSM1, OTUB1, OTUB2, OTUD1, OTUD3, OTUD5, PSMD14, STAMBP, STAMBPL1, TNFAIP3, UCHL1, UCHL3, UCHL5,
USP1, USP10, USP12, USP14, USP19, USP21, USP25, USP28, USP32, USP37, USP4, USP46, USP47, USP5, USP6, USP7, USP8, USP9X, YOD1, ZUP1

Gene list: PMC8424594-main.nxml--DUB ZUP1
Study: PMC8424594
